microRNA set: GO0048468 cell development
Species: Homo sapiens
Database: miEAA, miRWalk GO mature

microRNAs (12):
hsa-miR-101-3p, hsa-miR-128-3p, hsa-miR-146a-5p, hsa-miR-146b-5p, hsa-miR-148b-3p, hsa-miR-22-3p, hsa-miR-25-3p, hsa-miR-26b-5p, hsa-miR-335-5p, hsa-miR-373-3p, hsa-miR-671-3p, hsa-miR-7-5p
